MARCHF8 (Homo sapiens): relations recorded in MSigDB transcription factor motif sets

MARCHF8 has its expression controlled by ARNT; MAX; MYC; SREBF1; TCF3.